Organism: Homo sapiens
Source: CellMarker 2.0
Tissue: Nerve
Condition: normal

Marker genes (3):
- FEZF2 (FEZ family zinc finger 2): review (PMID 34921638)
- EMX2 (empty spiracles homeobox 2): review (PMID 34921638)
- SOX2 (SRY-box transcription factor 2): review (PMID 34921638)

Cell type: Lower layer neuron, Nerve
Papers: Evolving features of human cortical development and the emerging roles of non-coding RNAs in neural progenitor cell diversity and function. Cellular and molecular life sciences : CMLS 2021 (PMID 34921638)
